Organism: Mus musculus
Source: miEAA, miRBase Seed family mature

microRNAs (1):
mmu-miR-3106-5p

microRNA set: GGCUCAU
